TG(20:2n6/18:4(6Z,9Z,12Z,15Z)/o-18:0)
Homo sapiens, Harmonizome dataset HMDB Metabolites of Enzymes

Link: http://www.hmdb.ca/metabolites/HMDB53588
Set type: metabolite
Association: protein-metabolite associations by manual literature curation
Measurement: association by literature curation

Genes (34):
APOA1, APOA4, APOA5, APOB, APOC3, APOE, CD36, CEL, CES1, CETP, CPT1A, CPT1B, CPT2, DGAT1, DGAT2, LIPA, LIPC, LIPE, LIPF, LIPG, LPL, MGLL, MOGAT1, MOGAT2, MOGAT3,
MTTP, P4HB, PLB1, PNLIP, PNLIPRP1, PNLIPRP2, PNPLA3, PNPLA4, SLC27A1
